Organism: Canis lupus familiaris
Source: Gene Ontology annotations
Aspect: cellular component
Evidence codes: IBA biological aspect of ancestor; IEA electronic annotation; ISS sequence or structural similarity

Genes annotated directly (5):
- LIG4 (DNA ligase 4): part of, IBA; IEA
- PRKDC (protein kinase, DNA-activated, catalytic subunit): part of, ISS
- XRCC4 (X-ray repair cross complementing 4): part of, IBA; IEA
- XRCC5 (X-ray repair cross complementing 5): part of, IEA
- XRCC6 (X-ray repair cross complementing 6): part of, IEA

GO term: DNA-dependent protein kinase-DNA ligase 4 complex
A large protein complex which is involved in the repair of DNA double-strand breaks and, in mammals, V(D)J recombination events. It consists of the DNA-dependent protein kinase catalytic subunit (DNA-PKcs), the DNA end-binding heterodimer Ku, the nuclear phosphoprotein XRCC4 or a homolog thereof, and DNA ligase IV.
Identifier: GO:0005958
Parent terms: is a nonhomologous end joining complex; is a nuclear protein-containing complex
